mannosyl-oligosaccharide 1,2-alpha-mannosidase activity
Drosophila melanogaster, Gene Ontology annotations

Catalysis of the hydrolysis of the terminal (1->2)-linked alpha-D-mannose residues in an oligo-mannose oligosaccharide.

Identifier: GO:0004571
Parent terms: is a mannosyl-oligosaccharide mannosidase activity
Aspect: molecular function
Evidence codes: IBA biological aspect of ancestor; IDA direct assay; IEA electronic annotation; IMP mutant phenotype; ISM sequence model; ISS sequence or structural similarity

Genes annotated directly (8):
- Edem1 (ER degradation enhancer, mannosidase alpha-like 1): enables, IEA; ISM PMID:19805114
- alpha-Man-IIb (alpha-Mannosidase class II b): enables, IDA PMID:23979800
- alpha-Man-Ib (alpha-Mannosidase class I b): enables, IEA; ISS; IBA
- alpha-Man-Ic (alpha-Mannosidase class I c): enables, IEA; IBA
- LManII (Lysosomal alpha-mannosidase II): enables, IDA PMID:23979800
- LManI (Lysosomal alpha-mannosidase I): enables, IDA PMID:23979800
- alpha-Man-Ia (alpha-Mannosidase class I a): enables, IDA PMID:23979800; IMP PMID:9654102; IEA; ISS; 1 more
- Edem2 (ER degradation enhancer, mannosidase alpha-like 2): enables, IEA; IBA; ISM PMID:19805114
